GO term: positive regulation of toll-like receptor 2 signaling pathway
Species: Sus scrofa
Database: Gene Ontology annotations
Description: Any process that activates or increases the frequency, rate, or extent of toll-like receptor 2 signaling pathway.
Identifier: GO:0034137
Synonyms: positive regulation of TLR2 signaling pathway; positive regulation of toll-like receptor 2 signalling pathway
Parent terms: is a regulation of toll-like receptor 2 signaling pathway; is a positive regulation of pattern recognition receptor signaling pathway
Regulates: positively regulates toll-like receptor 2 signaling pathway
Aspect: biological process
Evidence codes: IEA electronic annotation

Genes annotated directly: involved in, IEA (6):
PJA2 TIRAP TLR1 CYBA MFHAS1 F2RL1
